# guanidinoacetate methyltransferase deficiency

Organism: Homo sapiens
Source: Alliance of Genome Resources disease annotations
Evidence codes: IAGP association of genotype and phenotype; IEA electronic annotation

A cerebral creatine deficiency syndrome that is characterized by severe intellectual disability, seizures, speech problems and involuntary movements, has material basis in homozygous or compound heterozygous mutation in the GAMT gene on chromosome 19p13.

Associated genes (1):
- GAMT (guanidinoacetate N-methyltransferase): implicated, IAGP | implicated via orthology, IEA based on Gamt (Mmu)

Identifier: DOID:0050799
Synonyms: CCDS2; cerebral creatine deficiency syndrome 2; creatine deficiency syndrome due to GAMT deficiency; DEFICIENCY OF GUANIDINOACETATE METHYLTRANSFERASE; GAMT deficiency
Parent terms: is a cerebral creatine deficiency syndrome; is a movement disease; is a Language Development Disorders
